PWAR6 (Prader Willi/Angelman region RNA 6)
Homo sapiens, LncTarD

Positively regulated targets (1):
- BMP2 (bone morphogenetic protein 2): Periodontal disease, ceRNA(miR-106a-5p), cell differentiation(+); PMID 33576453
